hemopoiesis
Mus musculus, Gene Ontology annotations

The process whose specific outcome is the progression of the myeloid and lymphoid derived organ/tissue systems of the blood and other parts of the body over time, from formation to the mature structure. The site of hemopoiesis is variable during development, but occurs primarily in bone marrow or kidney in many adult vertebrates.

Identifier: GO:0030097
Synonyms: blood cell biosynthesis; blood cell formation; haemopoiesis; hematopoiesis
Parent terms: is a cell development
Child terms with annotated genes: hematopoietic progenitor cell differentiation (149); leukocyte differentiation (493); myeloid cell differentiation (353); embryonic hemopoiesis (31); post-embryonic hemopoiesis (7); fibroblast growth factor receptor signaling pathway involved in hemopoiesis (1); definitive hemopoiesis (22); myeloid cell development (95); hematopoietic stem cell proliferation (29)
Aspect: biological process
Further genes annotated only to more specific terms: 754
Evidence codes: IBA biological aspect of ancestor; IDA direct assay; IEA electronic annotation; IMP mutant phenotype; ISO sequence orthology; ISS sequence or structural similarity; NAS non-traceable author statement; TAS traceable author statement

Genes annotated directly (85):
- Gpatch8 (G patch domain containing 8): acts upstream of or within, IMP PMID:38688280
- Tiparp (TCDD-inducible poly(ADP-ribose) polymerase): acts upstream of or within, IMP PMID:17143286
- Ddias (DNA damage-induced apoptosis suppressor): acts upstream of or within, IMP PMID:17515607
- Cxcl15 (C-X-C motif chemokine ligand 15): acts upstream of or within, IDA PMID:10714680
- Tacc3 (transforming, acidic coiled-coil containing protein 3): acts upstream of or within, IMP PMID:11847113
- Ttc7 (tetratricopeptide repeat domain 7): acts upstream of or within, IMP PMID:15155459
- Hoxb4 (homeobox B4): acts upstream of or within, IMP (results in development of spleen) PMID:14962901; IMP (results in development of bone marrow) PMID:14962901
- Picalm (phosphatidylinositol binding clathrin assembly protein): involved in, IMP PMID:12832620
- Rtkn2 (rhotekin 2): acts upstream of or within, IDA PMID:11740862 | involved in, IBA
- Mixl1 (Mix paired-like homeobox): acts upstream of or within, IDA PMID:16403910
- Il3 (interleukin 3): involved in, ISO
- Myo1e (myosin IE): acts upstream of or within, IMP PMID:17143286
- Tet2 (tet methylcytosine dioxygenase 2): acts upstream of or within, IMP PMID:21723200; IMP PMID:21723201; IMP PMID:21873190
- Hbb-b1 (hemoglobin, beta adult major chain): acts upstream of or within, IMP PMID:12127975
- Blvrb (biliverdin reductase B): acts upstream of or within, IMP (part of cellular response to stress) PMID:33359909
- Kdr (kinase insert domain protein receptor): acts upstream of or within, IMP (results in development of blood island) PMID:15644447
- Pgm3 (phosphoglucomutase 3): acts upstream of or within, IMP PMID:17548465 | involved in, IBA
- Mknk2 (MAP kinase-interacting serine/threonine kinase 2): involved in, IEA; ISO
- Rogdi (rogdi homolog): acts upstream of or within, IDA PMID:11740862
- Firre (functional intergenic repeating RNA element): acts upstream of or within, IMP PMID:31723143
- Zfp950 (zinc finger protein 950): acts upstream of or within, IMP PMID:17143286
- Zbtb16 (zinc finger and BTB domain containing 16): involved in, ISO
- Cnn2 (calponin 2): acts upstream of or within, IMP PMID:18617524
- Cd34 (CD34 antigen): involved in, IEA; ISO
- Add2 (adducin 2): acts upstream of or within, IMP PMID:10485892
- Sgpl1 (sphingosine phosphate lyase 1): acts upstream of or within, IMP PMID:17143286
- Cul4a (cullin 4A): acts upstream of or within, IMP PMID:18339895
- L3mbtl1 (L3MBTL1 histone methyl-lysine binding protein): involved in, ISS
- Men1 (multiple endocrine neoplasia 1): acts upstream of or within, IMP PMID:16415155
- Wnt3a (WNT family member 3A): acts upstream of or within, IDA PMID:12717450
- Runx1 (runt related transcription factor 1): involved in, TAS PMID:10207087; IBA; ISO
- Ikzf1 (IKAROS family zinc finger 1): acts upstream of or within, IMP PMID:11805317
- Tgfb2 (transforming growth factor, beta 2): involved in, IMP PMID:14707111
- Wbp1l (WW domain binding protein 1 like): acts upstream of or within, IMP PMID:31845480
- Kirrel3 (kirre like nephrin family adhesion molecule 3): involved in, IDA PMID:12665856
- Lyn (Lyn proto-oncogene, Src family tyrosine kinase): involved in, IMP PMID:11672542
- Flcn (folliculin): acts upstream of or within, IMP PMID:21258407
- Hhex (hematopoietically expressed homeobox): acts upstream of or within, IMP PMID:12791650; IMP PMID:15728128
- Ciapin1 (cytokine induced apoptosis inhibitor 1): acts upstream of or within, IMP (results in development of liver) PMID:14970183 | involved in, IEA
- Epas1 (endothelial PAS domain protein 1): acts upstream of or within, IMP (results in development of bone marrow) PMID:12750163; IMP (results in development of bone marrow) PMID:15626745
- AY036118 (cDNA sequence AY036118): acts upstream of or within, IDA PMID:11740862
- Nkx2-5 (NK2 homeobox 5): acts upstream of or within, IMP PMID:10021345
- Sptb (spectrin beta, erythrocytic): acts upstream of or within, IMP PMID:9373273
- Vpreb1a (V-set pre-B cell surrogate light chain 1A): acts upstream of or within, IMP PMID:10221657
- Spta1 (spectrin alpha, erythrocytic 1): acts upstream of or within, IMP PMID:11920196; IMP PMID:6841965; IMP (results in development of spleen) PMID:7059672; IMP (results in development of bone marrow) PMID:7059672
- Asxl1 (ASXL transcriptional regulator 1): acts upstream of or within, IMP PMID:19861679
- Crip2 (cysteine rich protein 2): acts upstream of or within, IDA PMID:11740862
- Sox6 (SRY (sex determining region Y)-box 6): acts upstream of or within, IMP PMID:16462943
- Ebp (EBP cholestenol delta-isomerase): acts upstream of or within, IMP PMID:10987663
- Angpt1 (angiopoietin 1): acts upstream of or within, IDA PMID:15260986
- Ctnnb1 (catenin beta 1): acts upstream of or within, IDA PMID:12717450
- Zfat (zinc finger and AT hook domain containing): acts upstream of or within, IMP (results in development of blood island) PMID:20660741
- Txnrd2 (thioredoxin reductase 2): acts upstream of or within, IMP (results in development of liver) PMID:15485910
- Cdk13 (cyclin dependent kinase 13): involved in, ISS; IEA; ISO
- Tal1 (T cell acute lymphocytic leukemia 1): acts upstream of or within, IDA PMID:12485991
- Sh2b3 (SH2B adaptor protein 3): acts upstream of or within, IMP PMID:11805142 | involved in, IBA
- Sfrp1 (secreted frizzled-related protein 1): acts upstream of or within, IMP (results in development of bone marrow) PMID:19664990 | involved in, IEA
- Glrx5 (glutaredoxin 5): involved in, ISS
- Flt3 (FMS-like tyrosine kinase 3): acts upstream of or within, ISO PMID:7507245 | involved in, IEA
- Rpa1 (replication protein A1): acts upstream of or within, IMP PMID:15965476
- Brca2 (breast cancer 2, early onset): acts upstream of or within, IMP PMID:16859999
- Nkap (NFKB activating protein): acts upstream of or within, IMP (results in development of liver) PMID:20610818; IMP (results in development of bone marrow) PMID:20610818
- Rbpj (recombination signal binding protein for immunoglobulin kappa J region): acts upstream of or within, IMP (results in development of embryo) PMID:15689374
- Lipa (lipase A, lysosomal acid type): acts upstream of or within, IMP PMID:20348241
- Angpt2 (angiopoietin 2): involved in, TAS PMID:20299672
- Etv2 (ets variant 2): acts upstream of or within, IDA PMID:18462699
- Pknox1 (Pbx/knotted 1 homeobox): acts upstream of or within, IMP (results in development of liver) PMID:17904118
- Meis1 (Meis homeobox 1): acts upstream of or within, IMP (results in development of liver) PMID:14713950 | involved in, IBA
- Il20 (interleukin 20): involved in, NAS PMID:12855566
- Melk (maternal embryonic leucine zipper kinase): involved in, ISS
- Cdk6 (cyclin dependent kinase 6): involved in, IMP PMID:15315761
- Tek (TEK receptor tyrosine kinase): acts upstream of or within, IMP PMID:15260986; IMP PMID:9846489 | involved in, IEA
- Zbtb32 (zinc finger and BTB domain containing 32): acts upstream of or within, IMP PMID:15542853
- Zfp36l2 (zinc finger protein 36, C3H type-like 2): acts upstream of or within, IMP PMID:19633199 | involved in, IMP PMID:23748442
- Twsg1 (twisted gastrulation BMP signaling modulator 1): acts upstream of or within, IMP PMID:12665593
- Shb (src homology 2 domain-containing transforming protein B): acts upstream of or within, IMP PMID:16971391
- Sod2 (superoxide dismutase 2, mitochondrial): acts upstream of or within, IMP PMID:16219542; IMP PMID:8790408
- Csf1r (colony stimulating factor 1 receptor): involved in, IEA; ISO
- Foxn1 (forkhead box N1): involved in, IMP PMID:24184560
- Bcl2 (B cell leukemia/lymphoma 2): acts upstream of or within, IMP PMID:7812968
- Ahctf1 (AT hook containing transcription factor 1): involved in, TAS PMID:17098863
- Ogt (O-linked N-acetylglucosamine (GlcNAc) transferase (UDP-N-acetylglucosamine:polypeptide-N-acetylglucosaminyl transferase)): involved in, IMP PMID:33406421
- Ccr2 (C-C motif chemokine receptor 2): acts upstream of or within, IMP PMID:9366570
- Kit (Kit proto-oncogene receptor tyrosine kinase): acts upstream of or within, IMP PMID:11805142 | involved in, IEA
- Pink1 (PTEN induced putative kinase 1): acts upstream of or within, ISO

Genes annotated directly: involved in, IBA (4):
Il7r, Meis3, Runx2, Runx3

Genes annotated directly: involved in, IEA (7):
Pbxip1, Prdm16, Kat8, Notch2, Mecom, Bmi1, Ptprj

Shown not to apply (3):
- Pdgfb (platelet derived growth factor subunit B): involved in, ISS
- Pdgfrb (platelet derived growth factor receptor, beta polypeptide): involved in, IMP PMID:11264163
- Klf11 (Kruppel-like transcription factor 11): acts upstream of or within, IMP PMID:15607700
